Organism: Danio rerio
Source: Gene Ontology annotations
Aspect: biological process
Evidence codes: IBA biological aspect of ancestor; ISS sequence or structural similarity

Genes annotated directly (2):
- pln1 (phospholamban 1): involved in, IBA
- spx (spexin hormone): involved in, ISS

GO term: negative regulation of heart rate
Any process that stops, prevents or reduces the frequency or rate of heart contraction.
Identifier: GO:0010459
Parent terms: is a regulation of heart rate; is a negative regulation of heart contraction
